Disease: endomyocardial fibrosis
Species: Rattus norvegicus
Database: Alliance of Genome Resources disease annotations
Description: A condition characterized by the thickening of the ventricular ENDOCARDIUM and subendocardium (MYOCARDIUM), seen mostly in children and young adults in the TROPICAL CLIMATE. The fibrous tissue extends from the apex toward and often involves the HEART VALVES causing restrictive blood flow into the respective ventricles (CARDIOMYOPATHY, RESTRICTIVE).
Identifier: DOID:12932
Synonyms: African endomyocardial fibrosis; Becker's disease; Endomyocardial Fibroses; endomyocardial sclerosis; obscure African cardiomyopathy
Parent terms: is a cardiomyopathy; is a restrictive cardiomyopathy
Evidence codes: IDA direct assay; IEP expression pattern; IMP mutant phenotype

Associated genes (6):
- Ace (angiotensin I converting enzyme): marker, IEP PMID:12131554
- Ccl2 (C-C motif chemokine ligand 2): marker, IEP PMID:14967845
- Ccn2 (cellular communication network factor 2): marker, IEP PMID:19293040 | implicated, IDA PMID:19902320
- Uts2 (urotensin 2): marker, IEP PMID:17184580
- Uts2r (urotensin 2 receptor): implicated, IMP PMID:16919371
- Vwf (von Willebrand factor): marker, IEP PMID:14762664
